Organism: Caenorhabditis elegans
Source: TF2DNA, genes with a predicted binding site upstream (part 1 of 3)

Predicted targets (8973):
21ur-10032, 21ur-10109, 21ur-10290, 21ur-11407, 21ur-11429, 21ur-11728, 21ur-12313, 21ur-12337, 21ur-13395, 21ur-14437, 21ur-14652, 21ur-14777, 21ur-14916, 21ur-15312, 21ur-15319, 21ur-15540, 21ur-15639, 21ur-2108, 21ur-9334, aagr-2, aagr-4, aaim-1, aakb-1, aakb-2, aakg-2,
aakg-4, aakg-5, aap-1, aars-2, aat-4, aat-5, aat-6, aat-7, aat-8, abce-1, abcf-1, abcf-2, abcf-3, abch-1, abcx-1, abf-4, abhd-11.2, abhd-12, abhd-5.1, abl-1, abt-1, abtm-1, abts-2, abts-3, abu-1,
abu-13, abu-3, abu-5, abu-7, abu-9, AC7.3, AC8.11, AC8.4, acbp-8, acc-1, acc-2, acc-3, acd-3, acd-4, acd-5, acdh-11, acdh-2, acdh-3, acdh-4, acdh-6, acdh-8, acdh-9, ace-3, acer-1, acl-3,
acl-5, acl-6, acl-8, acly-1, acly-2, acn-1, acox-1.4, acox-1.6, acp-1, acp-3, acr-10, acr-15, acr-16, acr-19, acr-20, acr-24, acr-3, acr-8, acs-10, acs-12, acs-16, acs-17, acs-21, acs-22, acs-24,
acs-25, acs-4, acs-5, acs-6, act-2, act-4, act-5, actl-1, acy-1, acy-3, acy-4, ada-2, adah-1, adal-1, adbp-1, adbp-2, add-1, adh-5, adk-1, adm-2, adm-4, ador-1, adss-1, adt-1, aex-2,
aex-4, aex-5, aexr-1, aff-1, age-1, agef-1, agns-1, agr-1, agt-1, AH10.3, AH6.17, AH6.3, AH9.3, AH9.4, AH9.6, ahr-1, aipr-1, ajm-1, aka-1, akap-1, aldo-1, alfa-1, alg-1, alg-4, algn-1,
algn-10, algn-12, algn-5, algn-6, algn-8, alh-1, alh-10, alh-11, alh-12, alh-13, alh-2, alh-3, alh-6, alh-9, allo-1, alr-1, alx-1, aly-1, aly-2, aman-2, aman-3, amdh-1, amt-3, amx-3, ani-3,
anmt-1, anp-1, ant-1.1, apa-2, apb-1, apb-3, apc-1, apc-10, apd-3, ape-1, aph-2, apl-1, apm-1, appg-1, apr-1, aprt-1, aps-2, aptf-4, apy-1, aqp-11, aqp-5, aqp-7, arc-1, arch-1, arcp-1,
ard-1, arf-1, arf-5, arf-6, ark-1, arl-3, arl-5, arl-6, arl-8, arp-6, arr-1, arrd-11, arrd-13, arrd-14, arrd-20, arrd-23, arrd-24, arrd-27, arrd-28, arrd-3, arrd-4, art-1, arv-1, arx-4, arx-5,
arx-6, asb-1, asb-2, asd-1, asg-1, asg-2, asic-2, asm-1, asm-2, asm-3, asp-13, asp-14, asp-15, asp-16, asp-17, asp-3, asp-5, asp-8, ate-1, atf-2, atf-4, atf-7, atg-16.2, atg-3, atg-9,
athp-1, atic-1, atl-1, atln-2, atn-1, atp-3, atp-5, attf-2, attf-3, attf-4, atz-1, avr-15, axl-1, B0001.2, B0001.5, B0001.7, B0024.18, B0024.3, B0024.4, B0025.4, B0025.5, B0034.4, B0041.1, B0205.1, B0205.13,
B0205.4, B0207.10, B0207.2, B0207.7, B0207.9, B0212.3, B0218.5, B0222.10, B0228.6, B0228.7, B0228.8, B0228.9, B0238.13, B0238.15, B0244.10, B0244.15, B0244.4, B0244.5, B0250.5, B0250.7, B0250.8, B0252.1, B0252.5, B0261.6, B0261.8,
B0261.9, B0272.4, B0273.115, B0280.11, B0280.2, B0280.7, B0281.1, B0284.3, B0285.6, B0294.1, B0302.2, B0302.4, B0310.3, B0334.13, B0336.12, B0336.13, B0348.2, B0361.11, B0379.6, B0391.14, B0393.5, B0393.7, B0393.8, B0393.9, B0403.5,
B0410.3, B0416.10, B0432.10, B0432.11, B0432.6, B0432.8, B0432.9, B0454.5, B0457.4, B0464.6, B0464.9, B0478.3, B0491.6, B0496.2, B0496.6, B0507.1, B0507.15, B0507.2, B0507.3, B0507.4, B0507.5, B0507.6, B0507.7, B0507.8, B0511.17,
B0511.2, B0524.3, B0554.7, B0563.7, B0563.9, B0564.2, B0564.6, B0564.9, baf-1, bah-2, bam-2, bar-1, bath-1, bath-2, bath-24, bath-25, bath-26, bath-29, bath-30, bath-31, bath-33, bath-37, bath-38, bath-39, bath-44,
bath-47, bath-5, bath-9, baz-2, bbs-4, bbs-5, bbs-8, bbs-9, bca-2, bcas-2, bcc-1, bcf-1, bcl-11, bcs-1, bed-1, bed-2, best-13, best-14, best-15, best-17, best-2, best-26, best-4, best-6, bgal-2,
bgnt-1.1, bgnt-1.3, bgnt-1.4, bicd-1, bigr-1, bir-2, bli-1, bli-4, bli-5, blos-1, blos-4, blos-9, bltp-3B, bmk-1, bmy-1, bop-1, brd-1, brf-1, bro-1, btb-1, btb-15, btb-18, btb-2, btb-3, btb-4,
btb-5, btb-8, btbz-2, btf-1, bub-1, bub-3, bud-31, bug-1, bus-1, bus-10, bus-18, bus-19, bus-2, bus-24, bus-28, bus-6, bus-8, byn-1, C01A2.1, C01A2.6, C01A2.9, C01B10.44, C01B10.7, C01B7.3, C01B9.1,
C01C4.2, C01C4.3, C01F1.5, C01F1.6, C01F6.14, C01G10.1, C01G10.10, C01G10.14, C01G10.17, C01G10.9, C01G12.16, C01G12.7, C01G5.4, C01G5.5, C01G6.3, C01H6.3, C01H6.4, C01H6.8, C02B10.3, C02B8.1, C02B8.12, C02B8.6, C02B8.7, C02E7.10, C02E7.8,
C02F12.5, C02F4.4, C02F5.12, C02H6.1, C03A7.12, C03B1.13, C03B1.2, C03B1.4, C03B1.7, C03C10.2, C03C10.5, C03C10.9, C03C11.1, C03E10.3, C03F11.2, C03F11.4, C03G6.17, C03H5.4, C03H5.9, C04A11.2, C04A11.5, C04B4.2, C04B4.6, C04C3.6, C04E12.4,
C04E12.6, C04E6.5, C04E6.7, C04E7.1, C04F1.1, C04F12.7, C04F6.7, C04G6.13, C04G6.2, C04G6.6, C04H4.1, C04H5.1, C05A2.4, C05B5.11, C05C10.2, C05C10.5, C05C12.1, C05C12.5, C05C12.6, C05C9.1, C05C9.2, C05C9.3, C05D10.4, C05D11.1, C05D11.13,
C05D12.1, C05D2.8, C05D9.3, C05D9.4, C05D9.7, C05D9.9, C05E11.2, C05E11.3, C05E11.6, C05E4.7, C05G5.1, C05G5.5, C06A1.6, C06A1.7, C06A12.3, C06A5.10, C06A5.12, C06B3.1, C06B3.7, C06B8.11, C06B8.3, C06B8.7, C06C3.10, C06C3.12, C06C3.7,
C06C3.9, C06E1.9, C06E2.1, C06E2.2, C06E4.1, C06E4.2, C06E7.2, C06E7.4, C06E7.88, C06G4.6, C06H2.7, C06H5.11, C06H5.12, C06H5.14, C06H5.6, C07A9.5, C07A9.9, C07B5.8, C07D10.1, C07D8.5, C07E3.8, C07E3.9, C07G3.10, C07H6.9, C08B6.14,
C08B6.2, C08B6.6, C08B6.8, C08E3.1, C08E8.10, C08E8.11, C08E8.3, C08E8.5, C08E8.6, C08F1.11, C08F11.1, C08F11.10, C08F11.2, C08F8.15, C08F8.3, C08G5.1, C08G5.3, C08G5.6, C08G5.7, C08H9.15, C08H9.16, C09B8.3, C09B8.4, C09B8.8, C09B9.2,
C09D4.4, C09D4.6, C09D4.9, C09E7.5, C09E7.7, C09E9.1, C09F12.2, C09F5.3, C09F9.2, C09G1.2, C09G12.5, C09G5.7, C09G9.1, C09G9.3, C09G9.5, C09H10.5, C09H10.9, C09H5.1, C09H5.7, C10A4.10, C10A4.13, C10A4.2, C10A4.4, C10A4.6, C10A4.9,
C10B5.3, C10C5.3, C10C5.5, C10C6.3, C10F3.7, C10G8.3, C11D2.3, C11D2.4, C11E4.6, C11G6.2, C11H1.7, C11H1.8, C12D12.1, C12D5.9, C12D8.20, C12D8.21, C12D8.9, C13A2.12, C13A2.2, C13A2.4, C13A2.7, C13A2.9, C13B7.6, C13B9.2, C13C4.6,
C13C4.7, C13E3.1, C13F10.5, C13F10.6, C13G3.1, C13G5.2, C14A11.6, C14A4.12, C14A4.13, C14A4.7, C14A4.8, C14A6.3, C14B1.3, C14B1.7, C14B9.3, C14C10.1, C14C11.1, C14E2.3, C14E2.4, C14E2.5, C14E2.6, C14F11.7, C15A11.2, C15A11.4, C15B12.2,
C15B12.9, C15C6.1, C15C6.2, C15C7.4, C15C8.4, C15F1.1, C15F1.5, C15H11.1, C15H11.10, C15H11.11, C15H11.13, C15H7.3, C15H7.4, C15H9.3, C15H9.4, C16A11.5, C16A11.7, C16B8.2, C16B8.3, C16B8.4, C16C10.13, C16C10.9, C16C4.1, C16C8.10, C16C8.12,
C16C8.19, C16C8.21, C16C8.7, C16C8.8, C16D9.3, C16D9.4, C16D9.6, C16D9.9, C16E9.1, C17A2.3, C17A2.7, C17B7.9, C17C3.13, C17E4.1, C17E4.10, C17E4.19, C17E4.2, C17E7.13, C17E7.9, C17F4.11, C17F4.2, C17F4.3, C17F4.8, C17G1.14, C17G1.5,
C17G10.1, C17G10.3, C17H11.4, C17H12.11, C17H12.2, C17H12.3, C17H12.5, C17H12.6, C17H12.8, C18A11.3, C18A3.10, C18B2.3, C18B2.4, C18B2.5, C18C4.7, C18D11.6, C18D11.7, C18D11.9, C18D4.4, C18D4.6, C18D4.8, C18E3.1, C18E3.3, C18E3.4, C18E9.5,
C18G1.9, C18H2.4, C18H2.5, C18H7.12, C18H7.4, C18H9.1, C18H9.5, C18H9.6, C23G10.1, C23H3.5, C23H3.9, C23H4.8, C23H5.11, C24A11.2, C24A11.6, C24A3.1, C24A3.4, C24A3.9, C24A8.5, C24B5.4, C24D10.4, C24H10.4, C24H11.1, C24H11.2, C24H12.11,
C24H12.12, C24H12.2, C24H12.6, C24H12.7, C24H12.8, C25A1.15, C25A11.2, C25A6.1, C25A8.5, C25B8.8, C25D7.5, C25D7.9, C25E10.11, C25E10.13, C25E10.16, C25E10.4, C25F6.6, C25F6.8, C25F9.11, C25F9.12, C25F9.13, C25F9.14, C25F9.15, C25F9.8, C25G4.8,
C25H3.1, C25H3.14, C25H3.16, C25H3.8, C26B2.5, C26B9.5, C26C6.4, C26C6.6, C26C6.8, C26E1.1, C26E1.2, C26E6.1, C27A2.12, C27A7.5, C27A7.8, C27A7.9, C27B7.2, C27B7.9, C27C7.5, C27D8.3, C27F2.6, C27F2.9, C27H6.8, C28A5.1, C28A5.2,
C28C12.1, C28C12.12, C28D4.5, C28D4.7, C28D4.8, C28F5.1, C28F5.4, C28G1.10, C28G1.6, C28H8.2, C28H8.3, C28H8.7, C29A12.1, C29A12.22, C29A12.6, C29E4.10, C29E4.13, C29F3.7, C29F5.5, C29F5.8, C29F7.1, C29F7.3, C29G2.1, C29H12.6, C30B5.2,
C30E1.2, C30E1.4, C30G12.4, C30G4.2, C30G4.4, C30G7.3, C30G7.5, C30H6.5, C30H6.8, C30H6.9, C31A11.13, C31B8.12, C31E10.1, C31G12.4, C31H1.1, C31H1.2, C31H1.5, C31H1.7, C31H2.14, C31H2.4, C31H5.1, C31H5.5, C31H5.6, C32B5.15, C32B5.7,
C32D5.11, C32D5.4, C32D5.7, C32E12.4, C32E8.1, C32F10.4, C32H11.11, C32H11.3, C33B4.4, C33D3.3, C33D9.10, C33D9.3, C33D9.6, C33D9.8, C33E10.5, C33E10.8, C33F10.8, C33G3.4, C33G3.5, C33G8.13, C33G8.2, C33H5.13, C33H5.16, C34B2.11, C34B4.2,
C34B4.4, C34B4.5, C34B7.1, C34C12.1, C34C12.2, C34C12.8, C34C6.10, C34D10.1, C34D4.10, C34D4.2, C34E10.10, C34F11.1, C34F11.2, C34F11.5, C34F6.12, C34G6.3, C34H4.2, C35A11.3, C35A5.11, C35A5.3, C35B1.2, C35B1.4, C35D10.1, C35D10.17, C35D10.3,
C35D6.3, C35D6.4, C35E7.4, C36A4.4, C36B1.13, C36B1.6, C36B7.1, C36B7.3, C36B7.5, C36C9.4, C36C9.6, C36H8.1, C37A5.11, C37A5.3, C37A5.7, C37C3.1, C37C3.10, C37C3.11, C37C3.12, C37E2.2, C37E2.3, C38C3.4, C38C3.8, C38D9.2, C38H2.2,
C39B10.5, C39B10.7, C39B5.14, C39B5.2, C39D10.7, C39E6.2, C39F7.1, C39F7.5, C39H7.4, C40A11.4, C40A11.7, C40A11.8, C40C9.4, C40H1.8, C40H1.9, C40H5.2, C41A3.2, C41D11.10, C41D11.4, C41G6.12, C41G6.13, C41G6.16, C41G7.15, C41G7.7, C41G7.8,
C42C1.12, C42C1.3, C42C1.9, C42D4.13, C42D4.18, C42D8.1, C43C3.4, C43D7.4, C43D7.7, C43H6.6, C44B11.6, C44B7.11, C44B7.5, C44B7.7, C44B9.2, C44C1.6, C44C10.15, C44C10.5, C44C10.6, C44C10.9, C44C11.6, C44H4.6, C44H9.6, C44H9.7, C45B11.2,
C45B11.6, C45B2.2, C45E1.5, C45G3.4, C45G9.10, C45G9.11, C45G9.2, C45G9.4, C45G9.6, C45G9.8, C45H4.18, C46A5.4, C46A5.6, C46C11.3, C46C2.5, C46C2.6, C46C2.7, C46E10.1, C46E10.8, C46F11.6, C46G7.2, C46H11.1, C46H11.2, C46H3.1, C47A4.5,
C47C12.2, C47E12.13, C47E12.14, C47E12.2, C47E12.9, C47E8.1, C47E8.11, C47E8.3, C47F8.3, C47F8.5, C47F8.6, C47G2.8, C48B4.10, C48B4.12, C48B4.8, C48B4.9, C48D1.1, C49A9.1, C49A9.3, C49A9.6, C49A9.9, C49C3.15, C49C3.20, C49C3.21, C49C3.7,
C49C3.8, C49C8.3, C49C8.6, C49F5.5, C49F5.8, C49G7.10, C49G7.12, C49G7.6, C49H3.3, C50A2.7, C50B6.7, C50B6.9, C50B8.4, C50B8.5, C50C3.1, C50C3.19, C50C3.5, C50D2.1, C50D2.10, C50D2.7, C50E10.2, C50E3.12, C50E3.15, C50E3.2, C50E3.5,
C50F4.1, C50F4.12, C50F4.6, C50F7.3, C50F7.9, C50H11.13, C50H2.13, C50H2.5, C50H2.7, C51E3.9, C52A10.3, C52A11.3, C52B9.10, C52D10.1, C52E2.4, C52E2.5, C52E4.12, C52E4.7, C53A3.1, C53A3.3, C53A5.11, C53A5.17, C53A5.9, C53B7.3, C53C11.1,
C53C11.5, C53C7.3, C53D5.1, C53D5.5, C53D6.10, C53D6.11, C53D6.5, C54A12.3, C54C6.11, C54C6.4, C54C6.7, C54D10.10, C54D10.13, C54D10.3, C54D10.4, C54D10.9, C54D2.6, C54E10.10, C54E10.3, C54E4.4, C54E4.5, C54F6.12, C54F6.15, C54F6.16, C54F6.18,
C54G4.2, C54G4.3, C54G4.4, C54G4.5, C54G4.7, C54G4.9, C54H2.4, C55A1.1, C55A1.15, C55A1.4, C55A1.6, C55A1.7, C55A1.9, C55A6.3, C55B7.10, C55B7.11, C55C2.3, C55C3.1, C55C3.3, C55H1.1, C56E6.2, C56E6.7, C56G2.4, C56G2.5, caap-1,
cab-1, cacn-1, cah-4, cah-5, cah-6, cal-1, cal-7, cal-8, calf-1, calm-1, calu-1, calu-2, cam-1, camt-1, capa-1, capg-1, cars-1, cas-2, cat-1, catp-1, catp-4, cav-1, cav-2, cbd-1, cblc-1,
cbp-1, cbs-2, ccb-1, ccb-2, ccch-1, ccch-3, ccch-5, ccct-1, ccd-5, ccdc-12, ccdc-149, ccdc-47, ccep-135, ccep-290, cchl-1, ccm-3, ccnk-1, cct-1, cct-4, cct-7, CD4.1, CD4.11, CD4.5, CD4.8, cdc-25.1,
cdc-25.2, cdc-25.3, cdc-42, cdc-48.3, cdc-5L, cdd-1, cdd-2, cdf-1, cdf-2, cdh-12, cdh-3, cdh-8, cdh-9, cdk-1, cdk-11.2, cdk-2, cdk-4, cdk-5, cdkl-1, cdo-1, cdr-1, cdr-3, cdr-4, cdt-2, cec-1,
cec-2, cec-3, cec-8, ced-12, ced-13, ced-2, ced-3, ced-5, ced-6, ced-9, ceeh-1, ceh-14, ceh-17, ceh-2, ceh-20, ceh-22, ceh-24, ceh-28, ceh-34, ceh-36, ceh-37, ceh-40, ceh-41, ceh-44, ceh-48,
ceh-51, ceh-57, ceh-60, ceh-62, ceh-63, ceh-74, ceh-75, ceh-76, ceh-83, ceh-84, ceh-87, ceh-92, ceh-99, cep-1, cepr-104.3, cerk-1, cest-1.1, cest-1.2, cest-17, cest-19, cest-2.1, cest-2.2, cest-24, cest-25, cest-26,
cest-29, cest-3, cest-31, cest-35.1, cest-4, cest-5.1, cest-8, cest-9.2, cex-1, cex-2, cey-2, cey-3, cfap-36, cfh-1, cfim-2, cfp-1, cft-1, cgef-1, cgh-1, cgr-1, cgt-1, cgt-3, cha-1, chaf-1, chca-1,
chch-3, chd-1, chd-3, che-1, che-10, che-14, che-2, che-7, chil-10, chil-14, chil-16, chil-18, chil-19, chil-23, chil-25, chil-27, chil-28, chil-4, chil-6, chil-7, chil-8, chil-9, chn-1, chp-1, chpf-1,
chpf-2, chst-1, cht-3, cht-5, chtb-2, chtb-3, chts-1, chw-1, ciao-2B, cid-1, cif-1, cil-7, cip-2A, citk-2, ckb-2, ckb-3, cki-1, cku-70, clc-11, clc-15, clc-17, clc-2, clc-23, clc-26, clc-28,
clc-3, clc-4, clc-6, clc-8, clc-9, cld-1, cle-1, clec-10, clec-101, clec-104, clec-11, clec-110, clec-111, clec-112, clec-115, clec-116, clec-117, clec-118, clec-12, clec-120, clec-121, clec-123, clec-124, clec-13, clec-132,
clec-133, clec-137, clec-138, clec-144, clec-145, clec-148, clec-15, clec-153, clec-156, clec-158, clec-159, clec-161, clec-163, clec-164, clec-166, clec-167, clec-17, clec-171, clec-172, clec-173, clec-178, clec-179, clec-18, clec-182, clec-184,
clec-187, clec-188, clec-19, clec-190, clec-193, clec-194, clec-195, clec-198, clec-20, clec-202, clec-203, clec-208, clec-209, clec-211, clec-212, clec-214, clec-215, clec-216, clec-217, clec-225, clec-226, clec-230, clec-231, clec-238, clec-239,
clec-24, clec-241, clec-242, clec-243, clec-247, clec-250, clec-251, clec-252, clec-253, clec-255, clec-256, clec-257, clec-258, clec-259, clec-26, clec-265, clec-266, clec-27, clec-28, clec-29, clec-3, clec-32, clec-33, clec-35, clec-36,
clec-37, clec-39, clec-41, clec-44, clec-45, clec-55, clec-56, clec-58, clec-6, clec-62, clec-64, clec-65, clec-66, clec-67, clec-68, clec-69, clec-7, clec-71, clec-72, clec-74, clec-76, clec-77, clec-8, clec-83, clec-87,
clec-91, clec-95, clh-2, clh-4, clh-5, clh-6, clik-2, clip-1, clk-1, cln-3.2, clp-1, clp-10, clp-2, clp-3, clp-7, clp-8, clpr-3, clpr-4, cls-1, cls-2, clsp-1, clx-1, cmd-1, cmtr-2, cnc-2,
cnc-3, cnc-4, cnc-5, cnc-9, cnep-1, cng-2, cng-3, cni-1, cnk-1, cnnm-2, cnnm-3, cnnm-4, cnx-1, coa-6, coel-1, cof-2, cog-1, cogc-3, cogc-4, cogc-8, coh-3, coh-4, col-105, col-107, col-113,
col-114, col-115, col-116, col-121, col-125, col-126, col-127, col-130, col-131, col-133, col-137, col-139, col-141, col-143, col-146, col-147, col-148, col-151, col-154, col-157, col-158, col-161, col-162, col-163, col-164,
col-165, col-169, col-17, col-171, col-179, col-180, col-183, col-184, col-185, col-186, col-2, col-33, col-35, col-36, col-38, col-39, col-40, col-45, col-49, col-51, col-52, col-54, col-55, col-58, col-64,
col-69, col-7, col-74, col-75, col-76, col-78, col-8, col-83, col-84, col-85, col-87, col-89, col-90, col-91, col-93, col-95, col-96, col-97, col-98, col-99, comp-1, comt-3, copb-1, coq-2, coq-4,
cox-10, cox-11, cox-15, cox-17, cox-19, cox-4, cox-6A, cpb-1, cpb-2, cpb-3, cpf-1, cpg-4, cpg-8, cpg-9, cpi-2, cpin-1, cpl-1, cpn-1, cpna-3, cpna-4, cpna-5, cpr-3, cpr-5, cpr-8, cps-6,
cpsf-1, cpsf-3, cpt-1, cpt-2, cpt-4, cpx-1, cpx-2, crh-1, cri-2, crim-1, crmb-1, crml-1, crn-2, crn-7, cror-1, crt-1, csa-1, csb-1, csc-1, csn-2, csp-1, csp-3, cst-2, ctbp-1, cTel3X.1,
ctf-18, ctf-8, ctg-1, ctg-2, cth-1, ctr-9, ctsa-2, ctsa-3.1, ctsa-3.2, ctsa-4.2, cuc-1, cul-5, cup-14, cut-1, cut-2, cut-3, cut-5, cut-6, cuti-1, cutl-1, cutl-10, cutl-11, cutl-12, cutl-13, cutl-14,
cutl-16, cutl-18, cutl-19, cutl-20, cutl-21, cutl-26, cutl-29, cutl-3, cutl-5, cutl-7, cutl-8, cwf-19L1, cwp-4, cwp-5, cyb-1, cyc-1, cyd-1, cye-1, cyk-4, cyl-1, cylc-1, cyn-1, cyn-11, cyn-13, cyn-15,
cyn-17, cyn-6, cyn-7, cyn-9, cyp-13A1, cyp-13A10, cyp-13A12, cyp-13A4, cyp-13A5, cyp-13A7, cyp-14A1, cyp-14A2, cyp-14A3, cyp-29A2, cyp-31A3, cyp-32A1, cyp-33C11, cyp-33C3, cyp-33C4, cyp-33C8, cyp-33C9, cyp-33D1, cyp-33E1, cyp-33E3, cyp-34A2,
cyp-34A5, cyp-34A6, cyp-34A7, cyp-34A8, cyp-35A5, cyp-35B2, cyp-35C1, cyp-37B1, cyp-43A1, cyp-44A1, cytb-5.2, cyts-1, D1005.4, D1005.6, D1007.10, D1022.2, D1022.3, D1022.4, D1022.5, D1025.1, D1025.10, D1044.1, D1044.4, D1053.3, D1054.1,
D1054.10, D1054.19, D1054.5, D1069.3, D1079.1, D1081.11, D1086.10, D1086.11, D1086.18, D1086.19, D1086.5, D1086.6, D1086.7, D1086.8, D2005.1, D2005.3, D2005.6, D2005.7, D2007.2, D2007.3, D2023.3, D2023.6, D2030.11, D2030.8, D2045.7,
D2062.13, D2063.1, D2092.10, D2096.10, D2096.13, D2096.7, dach-1, dad-1, daf-11, daf-14, daf-15, daf-16, daf-18, daf-2, daf-3, daf-31, daf-36, daf-38, daf-4, daf-6, daf-7, daf-9, damt-1, dao-3, dao-4,
dars-1, dars-2, daz-1, dbd-10, dbd-14, dbd-15, dbd-17, dbd-18, dbd-2, dbd-3, dbd-4, dbd-7, dbr-1, dcap-2, dcar-1, dcn-1, dct-1, dct-12, dct-15, dct-17, dct-18, dct-19, dct-6, dct-9, ddl-1,
ddl-3, ddn-1, ddn-3, ddo-2, ddr-2, ddx-19, ddx-23, deb-1, decr-1.1, decr-1.2, decr-1.3, deg-1, degl-1, degl-2, del-1, del-2, del-3, del-5, del-6, del-9, delm-2, dep-1, des-2, dex-1, dgk-1,
dgk-3, dgk-5, dgs-1, dgtr-1, dhc-3, dhc-4, dhfr-1, dhhc-1, dhhc-10, dhhc-13, dhhc-2, dhhc-3, dhhc-4, dhp-2, dhps-1, dhs-18, dhs-21, dhs-25, dhs-28, dhs-29, dhs-5, dhs-7, dib-1, did-2, die-1,
dig-1, dim-1, din-1, dkc-1, dkf-2, dlat-2, dlc-4, dlg-1, dlgr-1, dlhd-1, dli-1, dlk-1, dlst-1, dmd-4, dmd-5, dmd-9, dmsr-1, dmsr-10, dmsr-11, dmsr-12, dmsr-15, dmsr-4, dmsr-5, dmsr-8, dmsr-9,
dnbp-1, dnc-3, dnc-4, dnc-5, dnj-10, dnj-13, dnj-14, dnj-17, dnj-18, dnj-2, dnj-22, dnj-23, dnj-25, dnj-3, dnj-4, dnj-5, dnj-7, dnj-9, dod-17, dod-18, dod-19, dod-21, dod-23, dod-24, dog-1,
dolk-1, dop-1, dop-4, dos-1, dot-1.4, dot-1.5, doxa-1, dpf-2, dpf-3, dpf-4, dpf-6, dph-1, dph-5, dpm-1, dpm-3, dpsm-1, dpy-14, dpy-17, dpy-22, dpy-27, dpy-28, dpy-30, dpy-5, drag-1, drap-1,
drd-1, drh-1, drn-1, dro-1, droe-8, drp-1, dsb-1, dsb-3, dsbn-1, dsh-1, dsh-2, dsl-2, dsl-3, dsl-4, dsl-6, dsl-7, duo-1, duo-3, dur-1, dus-2, dut-1, dve-1, dxbp-1, dyc-1, dyf-1,
dyf-18, dyf-5, dyf-7, dyla-1, dylt-1, dylt-2, dzpr-1, E01G4.5, E01G6.1, E02C12.10, E02C12.11, E02C12.12, E02C12.8, E02C12.9, E02D9.1, E02H1.1, E02H1.5, E02H1.6, E02H4.4, E02H4.6, E02H4.7, E03H12.4, E03H12.5, E03H12.7, E03H12.9,
E03H4.2, E03H4.3, E03H4.4, E03H4.8, E04A4.3, E04D5.4, E04F6.15, E04F6.4, eak-3, eak-4, eak-7, eakr-1, eakr-2, eakr-3, ears-2, eas-1, eat-20, eat-4, eat-5, eat-6, ebax-1, ebp-1, ebp-3, ech-1.1, ech-3,
ech-8, edg-1, EEED8.13, EEED8.18, EEED8.2, EEED8.4, eef-1B.1, eelo-2, efhd-1, efn-2, efsc-1, EGAP2.2, EGAP5.1, EGAP9.3, egg-2, egl-10, egl-13, egl-15, egl-20, egl-23, egl-27, egl-3, egl-30, egl-36, egl-43,
egl-44, egl-45, egl-47, egl-9, egli-1, ego-2, egrh-2, egrh-3, ehbp-1, eif-1.A, eif-2alpha, eif-2Bdelta, eif-2Bepsilon, eif-2beta, eif-2Bgamma, eif-3.B, eif-3.E, eif-3.F, eif-3.H, eif-3.I, eif-3.J, eif-3.K, eipr-1, ekl-4, ekl-6,
elc-1, elk-2, ell-1, elo-4, elo-6, elo-7, elo-9, elp-1, elpc-2, elpc-3, elt-3, emb-1, emb-30, emb-4, emb-5, emc-1, emc-6, end-1, end-3, endu-2, enee-1, enri-1, enri-2, ensa-1, ent-2,
ent-3, ent-4, ent-6, enu-3.2, enu-3.4, enu-3.6, eol-1, eor-2, epg-2, epg-3, epg-4, epg-5, epg-8, epg-9, epi-1, eppl-1, eps-8, erd-2.1, erd-2.2, erfa-1, erg-28, ergi-1, ergi-2, ergi-3, erh-2,
eri-1, eri-12, eri-3, eri-6, eri-7, erl-1, ero-1, erp-44.1, etc-1, etfb-1, etfr-1, etr-1, ets-4, ets-5, ets-6, eva-1, evl-14, evl-18, evl-20, exc-1, exc-13, exc-14, exc-15, exc-5, exl-1,
exo-1, exo-3, exoc-8, exos-3, exos-4.1, exos-9, exp-2, eyg-1, F01D4.5, F01D5.1, F01D5.6, F01E11.3, F01F1.11, F01F1.14, F01F1.15, F01F1.3, F01G10.4, F01G10.6, F01G10.9, F01G12.18, F02A9.1, F02C12.2, F02C9.1, F02D10.2, F02D8.1,
F02D8.4, F02D8.9, F02E11.4, F02E11.7, F02E8.4, F02E9.1, F02E9.10, F02E9.7, F02H6.3, F02H6.4, F02H6.6, F07A11.5, F07A5.4, F07B10.7, F07B7.2, F07B7.8, F07C3.3, F07C3.9, F07C4.6, F07C6.2, F07C6.6, F07E5.4, F07E5.5, F07E5.7, F07E5.8,
F07F6.7, F07F6.8, F07G11.1, F07G11.7, F07G6.2, F07G6.9, F08A8.5, F08A8.8, F08B4.3, F08B6.1, F08D12.7, F08F1.4, F08F3.8, F08F8.10, F08F8.6, F08F8.7, F08F8.9, F08G12.11, F08G2.5, F08G2.8, F08H9.2, F09A5.3, F09C11.1, F09C12.2, F09C12.8,
F09C6.11, F09C6.14, F09C6.3, F09C8.1, F09E10.6, F09E10.7, F09E5.11, F09E5.12, F09E5.8, F09F9.1, F09G2.2, F09G2.8, F09G8.10, F09G8.7, F10A3.17, F10A3.4, F10C1.3, F10C1.8, F10C2.7, F10D11.4, F10D11.5, F10D11.6, F10D7.3, F10D7.5, F10E7.1,
F10E7.11, F10E7.2, F10E7.6, F10E9.1, F10E9.2, F10E9.7, F10G2.2, F10G8.1, F11A1.2, F11A5.15, F11A6.15, F11C1.1, F11C1.4, F11C1.7, F11C1.9, F11C3.1, F11C7.2, F11C7.6, F11C7.7, F11D11.3, F11D11.6, F11D5.7, F11E6.4, F11E6.8, F11F1.1,
F11F1.8, F12A10.1, F12A10.6, F12D9.2, F12E12.12, F12E12.2, F12F6.1, F12F6.2, F13A2.10, F13A2.3, F13A2.5, F13A2.6, F13A2.9, F13A7.1, F13A7.11, F13A7.12, F13B12.1, F13B12.4, F13B12.6, F13B6.1, F13B6.2, F13B6.3, F13B9.2, F13C5.2, F13D11.4,
F13D12.10, F13D12.3, F13D2.1, F13E9.11, F13E9.13, F13E9.9, F13G3.10, F13H10.8, F13H8.1, F13H8.11, F13H8.12, F13H8.6, F13H8.8, F14B6.3, F14B6.4, F14B6.6, F14B8.4, F14B8.5, F14D2.11, F14D2.15, F14D2.19, F14D2.8, F14D7.18, F14D7.2, F14D7.6,
F14F3.4, F14F3.5, F14F7.7, F14F8.14, F14F8.9, F14F9.3, F14F9.5, F14H12.17, F14H12.8, F14H3.15, F14H3.4, F14H3.6, F15A4.2, F15A8.1, F15B9.11, F15D4.4, F15E6.10, F15E6.3, F15E6.4, F15E6.6, F15E6.9, F15G9.1, F15G9.5, F15H10.12, F16A11.1,
F16B12.5, F16B3.3, F16B4.2, F16B4.3, F16B4.6, F16B4.7, F16C3.4, F16F9.1, F16F9.4, F16G10.10, F16G10.11, F16G10.13, F16G10.14, F16G10.2, F16G10.3, F16G10.5, F16G10.6, F16G10.7, F16G10.8, F16H6.10, F16H6.6, F17A2.4, F17B5.10, F17B5.4, F17C11.11,
F17C11.13, F17C8.3, F17C8.6, F17C8.7, F17C8.9, F17E5.2, F17E9.5, F17H10.2, F18A1.1, F18A11.2, F18A11.5, F18A12.2, F18A12.7, F18E3.13, F18E9.1, F18E9.3, F18H3.1, F18H3.4, F19B10.10, F19B10.11, F19B10.2, F19B10.4, F19B10.5, F19B2.5, F19C6.4,
F19C6.5, F19C7.2, F19C7.3, F19F10.1, F19F10.11, F19G12.4, F19G12.8, F19H6.5, F20B6.7, F20D12.7, F20D6.1, F20D6.11, F20D6.6, F20D6.8, F20E11.17, F20E11.18, F20E11.5, F20E11.7, F20G2.6, F20G4.2, F21A3.11, F21A3.2, F21C10.10, F21C10.11, F21C10.13,
F21C10.6, F21C3.6, F21D12.3, F21D5.3, F21D5.4, F21D5.9, F21D9.1, F21D9.11, F21D9.3, F21E9.2, F21E9.6, F21F3.6, F21F3.7, F21F8.5, F21G4.1, F21G4.3, F21G4.5, F21H12.2, F21H7.12, F21H7.2, F22B3.10, F22B3.5, F22B3.7, F22B5.6, F22B7.1,
F22D3.4, F22D6.8, F22D6.9, F22E12.3, F22E5.1, F22E5.12, F22E5.17, F22E5.2, F22E5.21, F22E5.6, F22E5.7, F22E5.9, F22F4.5, F22F7.2, F22F7.7, F22G12.4, F22H10.3, F22H10.4, F22H10.5, F23A7.1, F23A7.3, F23A7.5, F23A7.8, F23B12.4, F23B12.7,
F23C8.12, F23C8.13, F23C8.8, F23D12.1, F23D12.10, F23D12.3, F23D12.8, F23F1.2, F23F1.5, F23F12.3, F23G4.1, F23H11.7, F23H12.3, F23H12.7, F25B3.2, F25B3.4, F25B4.4, F25B4.7, F25B5.3, F25B5.5, F25B5.6, F25D1.3, F25D1.8, F25E2.2, F25E2.3,
F25E5.16, F25E5.2, F25E5.8, F25E5.9, F25F8.1, F25G6.8, F25H2.3, F25H2.7, F25H5.10, F26A1.14, F26A1.3, F26A1.8, F26A1.9, F26A10.2, F26A3.7, F26B1.1, F26B1.5, F26D11.1, F26D11.13, F26D11.2, F26D11.4, F26D2.10, F26D2.13, F26D2.14, F26F12.8,
F26F2.2, F26F2.4, F26F2.7, F26F2.9, F26F4.12, F26F4.8, F26G1.1, F26G1.10, F26G1.11, F26G1.2, F26H11.4, F26H9.5, F27B3.5, F27B3.7, F27B3.8, F27C1.11, F27C1.2, F27C8.2, F27C8.3, F27D4.7, F27D4.8, F27D9.3, F27E5.5, F27E5.7, F27E5.8,
F28A10.1, F28A10.10, F28A10.4, F28A10.8, F28A10.9, F28B1.2, F28B1.5, F28B1.9, F28B12.6, F28B3.1, F28B3.6, F28B4.1, F28C1.1, F28C1.3, F28C6.10, F28C6.8, F28F5.6, F28F9.3, F28G4.2, F28G4.3, F28H1.1, F28H1.5, F28H6.4, F28H6.6, F28H6.7,
F28H7.2, F29A7.8, F29B9.1, F29C4.4, F29D10.1, F29F11.20, F29G6.1, F29G9.1, F30A10.13, F30A10.2, F30A10.3, F30F8.1, F30F8.10, F30F8.9, F31C3.6, F31D4.8, F31D5.7, F31E3.6, F31E8.4, F31E9.3, F31F6.1, F31F7.2, F31F7.3, F32A5.4, F32A5.8,
F32A7.8, F32B4.2, F32B4.5, F32B4.8, F32B5.2, F32D8.14, F32D8.2, F32D8.3, F32D8.4, F32D8.5, F32D8.8, F32E10.5, F32E10.8, F32E10.9, F32G8.2, F32G8.3, F32H2.10, F32H2.11, F32H2.6, F32H2.7, F32H5.1, F33A8.4, F33A8.7, F33C8.2, F33D11.2,
F33D11.7, F33D4.6, F33E11.3, F33E2.4, F33E2.6, F33G12.6, F33H12.7, F33H2.2, F33H2.6, F34D10.3, F34D10.4, F34D10.8, F34D6.1, F34H10.1, F34H10.2, F34H10.4, F35A5.1, F35A5.5, F35C11.2, F35C12.3, F35C5.1, F35C8.8, F35D11.1, F35D2.1, F35E12.6,
F35E12.9, F35E2.1, F35E2.2, F35E2.5, F35E8.1, F35E8.10, F35E8.13, F35E8.2, F35E8.4, F35E8.6, F35E8.9, F35F10.1, F35F10.14, F35F10.5, F35F11.3, F35G12.12, F35G12.5, F35G2.3, F35G2.5, F35H12.6, F35H12.7, F35H8.1, F35H8.12, F35H8.2, F36A4.11,
F36D1.12, F36D1.13, F36D1.14, F36D1.15, F36D1.4, F36D1.5, F36D1.6, F36D1.9, F36D3.4, F36D3.5, F36D4.1, F36D4.5, F36F2.1, F36F2.7, F36G3.1, F36H1.11, F36H1.12, F36H12.13, F36H12.14, F36H12.15, F36H12.16, F36H12.17, F36H12.4, F36H2.5, F36H2.6,
F36H5.14, F36H5.8, F36H9.2, F36H9.4, F36H9.5, F36H9.7, F36H9.8, F37A4.4, F37A4.6, F37A8.5, F37B4.10, F37C12.18, F37C4.4, F37C4.7, F37H8.2, F37H8.5, F38A1.13, F38A1.6, F38A5.6, F38A5.8, F38A6.4, F38B2.2, F38B2.3, F38B6.4, F38B6.6,
F38B7.10, F38B7.2, F38B7.3, F38E1.11, F38E1.3, F38E11.9, F38E9.1, F38H4.6, F39B2.5, F39C12.1, F39E9.1, F39E9.6, F39H11.1, F40A3.1, F40A3.3, F40A3.4, F40A3.7, F40B5.2, F40C5.1, F40C5.2, F40D4.12, F40E3.3, F40E3.7, F40F11.3, F40F12.9,
F40F4.7, F40F8.1, F40F8.12, F40F8.3, F40F9.3, F40G12.11, F40G12.4, F40G12.6, F40G12.7, F40G9.14, F40G9.15, F40G9.19, F40G9.6, F40H3.3, F40H6.5, F41C3.11, F41C6.4, F41D3.11, F41D3.6, F41E6.1, F41E6.5, F41E6.7, F41E6.8, F41E7.2, F41E7.6,
F41F3.1, F41G3.20, F41G3.5, F41H10.3, F41H10.4, F41H10.5, F41H10.9, F41H8.2, F42A10.6, F42A10.9, F42A6.2, F42A8.1, F42A9.9, F42C5.3, F42E11.3, F42F12.14, F42F12.4, F42G2.2, F42G2.5, F42G2.7, F42G4.6, F42H10.3, F42H10.6, F43B10.1, F43C1.5,
F43C11.1, F43C11.10, F43C11.11, F43C11.6, F43D2.3, F43E2.1, F43E2.9, F43G6.16, F43G6.4, F43G6.7, F43G9.4, F43H9.3, F43H9.4, F44A2.5, F44A6.3, F44A6.4, F44B9.10, F44B9.5, F44B9.8, F44D12.10, F44E2.10, F44E2.3, F44E2.6, F44E2.9, F44E5.1,
F44E5.15, F44E7.3, F44E7.7, F44F1.6, F44F4.10, F44G4.1, F44G4.5, F45C12.9, F45D11.1, F45D3.3, F45E10.2, F45E12.6, F45F2.10, F45G2.8, F45H10.5, F46A8.11, F46A8.4, F46A8.6, F46A9.1, F46B3.8, F46B3.9, F46B6.13, F46B6.2, F46B6.4, F46B6.6,
F46B6.9, F46C3.2, F46C3.6, F46C3.7, F46C5.10, F46C5.2, F46C5.4, F46C5.6, F46C5.9, F46C8.1, F46C8.3, F46C8.8, F46E10.2, F46F11.1, F46F11.7, F46F5.10, F46F5.11, F46F5.12, F46F5.13, F46F5.14, F46F5.16, F46F5.5, F46G10.1, F46G10.2, F46G11.4,
F46G11.6, F46H5.2, F46H5.3, F47B10.5, F47B10.6, F47B10.8, F47B10.9, F47B3.1, F47B3.2, F47B3.4, F47B3.6, F47B3.7, F47B7.3, F47B7.5, F47B7.6, F47B8.1, F47B8.10, F47B8.13, F47B8.14, F47B8.18, F47C12.11, F47C12.12, F47C12.6, F47D12.3, F47D12.7,
F47D12.9, F47D2.11, F47E1.1, F47E1.4, F47E1.5, F47F2.1, F47F2.3, F47F6.4, F47G3.4, F47G4.4, F47G9.6, F47H4.2, F48B9.8, F48C1.11, F48C1.3, F48C1.5, F48C1.8, F48C5.2, F48E3.6, F48E8.2, F48E8.3, F48F7.3, F48F7.5, F48G7.13, F48G7.8,
F49A5.10, F49C12.11, F49C12.2, F49C12.3, F49C5.11, F49C5.3, F49D11.11, F49D11.3, F49D11.4, F49E10.4, F49E11.7, F49E11.8, F49E12.10, F49E12.7, F49E8.7, F49F1.12, F49F1.5, F49H12.3, F49H12.4, F49H12.7, F49H6.12, F49H6.15, F49H6.5, F52A8.3, F52B5.2

Transcription factor: unc-86 (Transcription factor unc-86)
